microRNA set: short-chain fatty acid transmembrane transporter activity (GO:0015636)
Species: Homo sapiens
Database: miEAA, GO Annotations indirect mature

microRNAs (29):
hsa-miR-145-5p hsa-miR-155-5p hsa-miR-26b-5p hsa-miR-3116 hsa-miR-3187-3p hsa-miR-3190-5p hsa-miR-335-3p hsa-miR-335-5p hsa-miR-3925-3p hsa-miR-4277 hsa-miR-4438 hsa-miR-448 hsa-miR-4495 hsa-miR-4529-5p hsa-miR-455-5p hsa-miR-5195-3p hsa-miR-5584-3p hsa-miR-6516-3p hsa-miR-661 hsa-miR-6778-3p hsa-miR-6791-3p hsa-miR-6807-5p hsa-miR-6829-3p hsa-miR-6836-3p hsa-miR-6872-3p
hsa-miR-6882-3p hsa-miR-7151-3p hsa-miR-8064 hsa-miR-8485
